Organism: Xenopus tropicalis
Source: Alliance of Genome Resources disease annotations
Evidence codes: IEA electronic annotation

Associated genes (1):
- cblif: implicated via orthology, IEA based on CBLIF (Hsa)

Disease: congenital intrinsic factor deficiency
A vitamin B12 deficiency that is characterized by megaloblastic anemia due to the absence of gastric intrinsic factor which results in abnormal vitamin B12 absorption.
Identifier: DOID:0050734
Synonyms: congenital pernicious anemia, due to defect of intrinsic factor; hereditary intrinsic factor deficiency; IFD; intrinsic factor deficiency
Parent terms: is a vitamin B12 deficiency; is a physical disorder; is a pernicious anemia
